# METABOLITE LEVELS (HVA)

Organism: Homo sapiens
Source: Enrichr library GWAS Catalog 2025
Set type: genes mapped to variants associated with a trait
Resource: https://www.ebi.ac.uk/gwas

Genes (10):
- CCSER1 (coiled-coil serine rich protein 1)
- DRC1 (dynein regulatory complex subunit 1)
- ERG (ETS transcription factor ERG)
- GARNL3 (GTPase activating Rap/RanGAP domain like 3)
- KIF13B (kinesin family member 13B)
- NDUFAF6 (NADH:ubiquinone oxidoreductase complex assembly factor 6)
- OTOF (otoferlin)
- RAB10 (RAB10, member RAS oncogene family)
- SLC2A8 (solute carrier family 2 member 8)
- VGLL4 (vestigial like family member 4)
